Organism: Homo sapiens
Source: Enrichr library Enrichr Users Contributed Lists 2020
Set type: gene lists contributed by users
Resource: https://maayanlab.cloud/Enrichr

Genes (172):
ABLIM3, ACADSB, ACSL1, ACTN3, AHR, AJUBA, ALPK3, AMOTL2, ANKRD1, ANXA1, ANXA3, AREG, ARHGEF2, ARMCX1, ASNS, ATF3, BACH2, BAMBI, BEST1, BEX1, BEX2, BHLHE40, BHLHE41, BIRC3, BMF,
BMP2, CDC14A, CDKN2A, CDKN2B, CEBPB, CEBPD, CHAC1, CLIP4, CREB5, CREBRF, CSF1, CTH, CXCL1, CXCL2, CXCL3, CXCL5, CXCL6, DAB2, DDIT3, DDIT4, DDX60, DHX32, DLX2, DTNA, DUSP1,
DUSP10, DUSP16, DUSP4, DUSP8, EIF1, ELF3, EREG, ERN1, FAM47E, FAM47E-STBD1, FBXO32, FOSL2, FUT1, GAD1, GADD45A, GADD45B, GATA3, GCNT3, GDF15, GEM, GTPBP2, HDAC9, HEPACAM2, HERPUD1, HIVEP2,
HKDC1, HMGCS2, HOXA1, HRK, HSPB8, ICAM1, IFIT1, IFIT1B, INHBE, INPP5J, IRF1, IRS2, JMY, JUN, KIF5C, KLF10, KLF11, KLF4, KLF6, KLHDC7B, KLHL24, KRT23, LARP6, LETM2, LTBP1,
MAFF, MAP1LC3B, MAP1LC3B2, MBNL2, MOSPD1, MR1, MRAS, MTHFD2, MXD1, NEU1, NEURL3, NFKBIA, NID2, NIPAL2, NR1D2, NUAK2, PALM3, PCDH20, PHLDA1, PIK3IP1, PLA1A, PLA2G4C, PMAIP1, PPARGC1A, PPM1E,
PPP1R15A, PRNP, PROSER2, PRSS23, PTPRH, RASD1, RASGEF1B, RBM24, RCAN2, RCN1, RORA, RPS6KL1, SAMD4A, SESN2, SH2B3, SH2D3C, SH3BP2, SH3RF1, SKIL, SLC1A4, SLC22A15, SLC25A25, SLC34A2, SLC38A4, SLC3A2,
SLC7A11, SOCS2, SPAG1, STC2, STX3, SYT11, TCP11L2, THBS1, THSD4, TMC7, TMEM140, TNFAIP3, TNFRSF9, TP53INP1, TRIB1, TRIB3, ULBP1, ULBP2, ULBP3, WHAMM, ZBTB21, ZEB2

Gene list: 172 wspólne dla obu czasów
